GO term: neural plate mediolateral regionalization
Species: Rattus norvegicus
Database: Gene Ontology annotations
Description: The process that regulates the coordinated growth and differentiation that establishes the non-random mediolateral spatial arrangement of the neural plate.
Identifier: GO:0021998
Parent terms: is a neural plate regionalization
Aspect: biological process
Evidence codes: ISO sequence orthology

Genes annotated directly (1):
- Bmpr1a (bone morphogenetic protein receptor type 1A): acts upstream of or within, ISO
